PMC2238789__F4
Homo sapiens, Harmonizome dataset PFOCR Pathway Figure Associations 2023

Neuronal pathway containing proteins found in Lewy bodies [] (Pathway Figure Optical Character Recognition, )

Study: PMC2238789
Link: https://pfocr.wikipathways.org/figures/PMC2238789__F4.html
Set type: pathway

Genes (16):
C7, CALB1, CHGA, CLU, CYCS, HSPB1, MAP1B, MAP2, NEFH, NEFL, NFKBIA, NPC1, SNCA, SOD1, SYP, TH
